congenital myasthenic syndrome 3C
Danio rerio, Alliance of Genome Resources disease annotations

A congenital myasthenic syndrome characterized by autosomal recessive inheritance of postsynaptic neuromuscular junction defects, low amplitude of the miniature endplate potential and current, and early-onset muscle weakness that has material basis in compound heterozygous mutation in the CHRND gene on chromosome 2q37.

Identifier: DOID:0110664
Synonyms: CMS3C; congenital myasthenic syndrome 3C associated with acetylcholine receptor deficiency
Parent terms: is a autosomal recessive disease; is a congenital myasthenic syndrome
Evidence codes: IEA electronic annotation

Associated genes (1):
- chrnd (cholinergic receptor nicotinic delta subunit): implicated via orthology, IEA based on CHRND (Hsa)
